Organism: Macaca mulatta
Source: Gene Ontology annotations
Aspect: biological process
Evidence codes: IEA electronic annotation

Genes annotated directly: involved in, IEA (4):
- BMP2 (bone morphogenetic protein 2)
- DKK3 (dickkopf WNT signaling pathway inhibitor 3)
- BMP5 (bone morphogenetic protein 5)
- REST (RE1 silencing transcription factor)

GO term: negative regulation of aldosterone biosynthetic process
Any process that stops, prevents, or reduces the frequency, rate or extent of the chemical reactions and pathways resulting in the formation of aldosterone.
Identifier: GO:0032348
Synonyms: down regulation of aldosterone biosynthetic process; down-regulation of aldosterone biosynthetic process; downregulation of aldosterone biosynthetic process
Parent terms: is a regulation of aldosterone biosynthetic process; is a negative regulation of steroid hormone biosynthetic process; is a negative regulation of alcohol biosynthetic process
Regulates: negatively regulates aldosterone biosynthetic process
